GO term: regulation of cell maturation
Species: Canis lupus familiaris
Database: Gene Ontology annotations
Description: Any process that modulates the frequency, rate or extent of cell maturation.
Identifier: GO:1903429
Parent terms: is a regulation of cell development
Regulates: regulates cell maturation
Child terms with annotated genes: regulation of neuron maturation (3); regulation of oocyte maturation (2); regulation of sperm capacitation (4); negative regulation of cell maturation (2); positive regulation of cell maturation (4)
Aspect: biological process
Evidence codes: IEA electronic annotation

Genes annotated directly (1):
- KIF14 (kinesin family member 14): involved in, IEA

Further genes annotated to more specific terms (9):
BNC1, EDNRB, ELSPBP1, LOC609833, LRRK2, MAP3K13, TCP11, TMPRSS12, WEE2
